Gene-disease associations from all sources, text mining included, DisGeNET
Organism: Homo sapiens
Each line gives the genes, then the name.

NALCN, SCN2A, KLHL7 -> CONGENITAL CONTRACTURES OF THE LIMBS AND FACE, HYPOTONIA, AND DEVELOPMENTAL DELAY
FUT8 -> CONGENITAL DISORDER OF GLYCOSYLATION WITH DEFECTIVE FUCOSYLATION
SLC35A1 -> CONGENITAL DISORDER OF GLYCOSYLATION, TYPE IIf, MODIFIER OF
COG4 -> CONGENITAL DISORDER OF GLYCOSYLATION, TYPE IIj
COG6 -> CONGENITAL DISORDER OF GLYCOSYLATION, TYPE IIl
SLC39A8, SLC39A14, SLC30A10 -> CONGENITAL DISORDER OF GLYCOSYLATION, TYPE IIn
CCDC115 -> CONGENITAL DISORDER OF GLYCOSYLATION, TYPE IIo
TMEM199 -> CONGENITAL DISORDER OF GLYCOSYLATION, TYPE IIp
COG2 -> CONGENITAL DISORDER OF GLYCOSYLATION, TYPE IIq
NUS1 -> CONGENITAL DISORDER OF GLYCOSYLATION, TYPE Iaa
ALG3, PMM2, MPDU1 -> CONGENITAL DISORDER OF GLYCOSYLATION, TYPE Id
DPM1, ADNP-AS1, PMM2, ALG12 -> CONGENITAL DISORDER OF GLYCOSYLATION, TYPE Ie
MPDU1, ALG3 -> CONGENITAL DISORDER OF GLYCOSYLATION, TYPE If
ALG11, UTP14C -> CONGENITAL DISORDER OF GLYCOSYLATION, TYPE Ip
DPM2 -> CONGENITAL DISORDER OF GLYCOSYLATION, TYPE Iu
PRKD1 -> CONGENITAL HEART DEFECTS AND ECTODERMAL DYSPLASIA
ABL1 -> CONGENITAL HEART DEFECTS AND SKELETAL MALFORMATIONS SYNDROME
CDK13 -> CONGENITAL HEART DEFECTS, DYSMORPHIC FACIAL FEATURES, AND INTELLECTUAL DEVELOPMENTAL DISORDER
TAB2, MAML3 -> CONGENITAL HEART DEFECTS, MULTIPLE TYPES, 2
NR2F2 -> CONGENITAL HEART DEFECTS, MULTIPLE TYPES, 4
GATA5 -> CONGENITAL HEART DEFECTS, MULTIPLE TYPES, 5
GDF1, CERS1 -> CONGENITAL HEART DEFECTS, MULTIPLE TYPES, 6
PRG4 -> CONJUNCTIVAL ERYTHEMA
TBX1 -> CONOTRUNCAL ANOMALY FACE SYNDROME/VELOCARDIOFACIAL SYNDROME
SORCS2 -> COORDINATION DEFICIT
ELN, FEV, COPD -> COPD, Severe Early-Onset
CHGA, CADM1 -> COPPER TOXICOSIS, IDIOPATHIC
CPOX -> COPROPORPHYRIA, DIGENIC
KERA, DCN -> CORNEA PLANA 1
KERA -> CORNEA PLANA 2
SLC4A11, OVOL2, CDK13 -> CORNEAL DYSTROPHY AND PERCEPTIVE DEAFNESS
TCF4 -> CORNEAL DYSTROPHY, FUCHS ENDOTHELIAL, 3
SLC4A11 -> CORNEAL DYSTROPHY, FUCHS ENDOTHELIAL, 4
ZEB1 -> CORNEAL DYSTROPHY, FUCHS ENDOTHELIAL, 6
AGBL1 -> CORNEAL DYSTROPHY, FUCHS ENDOTHELIAL, 8
EPYC, KERA, DCN, LUM -> CORNEAL DYSTROPHY, POSTERIOR AMORPHOUS
COL8A2 -> CORNEAL DYSTROPHY, POSTERIOR POLYMORPHOUS, 2
ZEB1 -> CORNEAL DYSTROPHY, POSTERIOR POLYMORPHOUS, 3 (disorder)
GRHL2 -> CORNEAL DYSTROPHY, POSTERIOR POLYMORPHOUS, 4
HDAC8 -> CORNELIA DE LANGE SYNDROME 5
